Organism: Gallus gallus
Source: Gene Ontology annotations
Aspect: molecular function
Evidence codes: IBA biological aspect of ancestor; IEA electronic annotation

Genes annotated directly (6):
- AVPR1A: enables, IEA
- AVPR1B: enables, IEA; IBA
- AVPR2C: enables, IEA; IBA
- INPP5K (inositol polyphosphate-5-phosphatase K): enables, IEA
- NPSR1: enables, IEA
- OXTR: enables, IEA; IBA

GO term: vasopressin receptor activity
Combining with vasopressin to initiate a change in cell activity.
Identifier: GO:0005000
Parent terms: is a G protein-coupled peptide receptor activity
